sphingomyelin catabolic process
Dictyostelium discoideum, Gene Ontology annotations

The chemical reactions and pathways resulting in the breakdown of sphingomyelin, N-acyl-4-sphingenyl-1-O-phosphorylcholine.

Identifier: GO:0006685
Synonyms: sphingomyelin breakdown; sphingomyelin catabolism; sphingomyelin degradation
Parent terms: is a sphingomyelin metabolic process; is a phospholipid catabolic process; is a sphingolipid catabolic process
Aspect: biological process
Evidence codes: IEA electronic annotation; ISS sequence or structural similarity

Genes annotated directly (4):
- sgmA (hypothetical protein): acts upstream of or within, ISS | involved in, IEA
- sgmB (metallophosphoesterase domain-containing protein): acts upstream of or within, ISS | involved in, IEA
- sgmC (metallophosphoesterase domain-containing protein): acts upstream of or within, ISS | involved in, IEA
- sgmD (hypothetical protein): acts upstream of or within, ISS
